GO term: starch binding
Species: Homo sapiens
Database: Gene Ontology annotations
Description: Binding to starch.
Identifier: GO:2001070
Parent terms: is a polysaccharide binding
Aspect: molecular function
Evidence codes: IEA electronic annotation

Genes annotated directly (3):
- EPM2A (EPM2A glucan phosphatase, laforin): enables, IEA
- GPCPD1 (glycerophosphocholine phosphodiesterase 1): enables, IEA
- STBD1 (starch binding domain 1): enables, IEA
